Organism: Candida tropicalis MYA-3404
Source: Gene Ontology annotations
Aspect: biological process
Evidence codes: IEA electronic annotation

Genes annotated directly (1):
- MTW1 (MIND complex subunit): acts upstream of or within, IEA

Further genes annotated to more specific terms (2):
- CTRG_02518 (uncharacterized protein)
- NIP100 (Nip100p)

GO term: spindle localization
Any process in which is the spindle is transported to, and/or maintained in, a specific location.
Identifier: GO:0051653
Synonyms: establishment and maintenance of spindle localization; spindle localisation
Parent terms: is a cell cycle process; is a organelle localization
Child terms with annotated genes: establishment of spindle localization (2)
